Organism: Rattus norvegicus
Source: Alliance of Genome Resources disease annotations
Evidence codes: IEA electronic annotation

Associated genes (19):
- Ascc3 (activating signal cointegrator 1 complex subunit 3): implicated via orthology, IEA based on ASCC3 (Hsa)
- Casp2 (caspase 2): implicated via orthology, IEA based on CASP2 (Hsa)
- Cntnap1 (contactin associated protein 1): implicated via orthology, IEA based on Nrx-IV (Dme)
- Cntnap2 (contactin associated protein 2): implicated via orthology, IEA based on Nrx-IV (Dme)
- Cntnap3 (contactin associated protein family member 3): implicated via orthology, IEA based on Nrx-IV (Dme)
- Cntnap4 (contactin associated protein family member 4): implicated via orthology, IEA based on Nrx-IV (Dme)
- Cntnap5a (contactin associated protein-like 5A): implicated via orthology, IEA based on Nrx-IV (Dme)
- Cntnap5b (contactin associated protein family member 5B): implicated via orthology, IEA based on Nrx-IV (Dme)
- Cntnap5bl1 (contactin associated protein family member 5B like 1): implicated via orthology, IEA based on Nrx-IV (Dme)
- Cntnap5c (contactin associated protein-like 5C): implicated via orthology, IEA based on Nrx-IV (Dme)
- Crbn (cereblon): implicated via orthology, IEA based on Crbn (Mmu), ohgt (Dme)
- Dhx9 (DExH-box helicase 9): implicated via orthology, IEA based on DHX9 (Hsa)
- Pgap1 (post-GPI attachment to proteins inositol deacylase 1): implicated via orthology, IEA based on PGAP1 (Hsa)
- Pigg (phosphatidylinositol glycan anchor biosynthesis, class G): implicated via orthology, IEA based on PIGG (Hsa)
- Pus3 (pseudouridine synthase 3): implicated via orthology, IEA based on PUS3 (Hsa)
- Sgsm3 (small G protein signaling modulator 3): implicated via orthology, IEA based on SGSM3 (Hsa)
- Tpr (translocated promoter region, nuclear basket protein): implicated via orthology, IEA based on TPR (Hsa)
- Wdr11 (WD repeat domain 11): implicated via orthology, IEA based on WDR11 (Hsa)
- Zc3h14 (zinc finger CCCH type containing 14): implicated via orthology, IEA based on Nab2 (Dme)

Further genes annotated to more specific terms (104):
Eefsec Kptn Tmx2 Tnik Pan2 Camk2a Pgap3 Slc6a17 Hnmt Flvcr1 Kdm5b Fsd1l Gemin4 Jkamp Ferry3 Rbsn Tbcd Edc3 Rsrc1 Alkbh8 Prss12 Fam177a1 Kcnma1 Apc2 Spout1
Herc2 Wars2 Slc1a4 Taf13 Unc13a Nav3 Mboat7 Trmt1 Snx27 Pigy Fbxo31 Psmc1 Cc2d1a Jkampl Washc4 Gon4l Elp2 Med23 Pigv Elfn1 Eipr1 Trappc12 Fmn2 Lingo1 Rusc2
Ints11 Pigo Tusc3 Naa20 Tti2 Adat3 Kics2 Nsun2 Pgap2 Cdk10 Cep104 Trappc9 Mettl5 Pidd1 Ufc1 Mettl23 Tiam2 Vars1 Gria1 Tbck Gpt2 Lsm1 Eif3f Grik2 Nsun6
Pus7 Cradd Pgbd5 Sars1 Gtf3c3 Inpp4a St3gal3 Pigc Trappc6b Gemin5 Tecr Pigw Cacna2d2 Taf2 Grin1 Rbl2 Zbtb11 Man1b1 Trappc6a Lman2l Lins1 Rps6kc1 Tiam1 Atp9a Eef1d
Ndst1 Epg5 Ank3 Impa1

Disease: autosomal recessive intellectual developmental disorder
A intellectual disability characterized by an autosomal recessive inheritance pattern.
Identifier: DOID:0060308
Synonyms: autosomal recessive mental retardation; autosomal recessive non-syndromic intellectual disability; autosomal recessive non-syndromic mental retardation
Parent terms: is a autosomal recessive disease; is a intellectual disability
Child terms with annotated genes: neurodevelopmental disorder with microcephaly, absent speech, and hypotonia (1); neurodevelopmental disorder with seizures and impaired intellectual and language development (2); neurodevelopmental disorder with parkinsonism or other movement abnormalities (1); Damseh-Danson neurodevelopmental disorder (1); neurodevelopmental disorder with microcephaly, epilepsy, and brain atrophy (2); infantile hypotonia with psychomotor retardation and characteristic facies-3 (1); autosomal recessive intellectual developmental disorder 82 (1); autosomal recessive intellectual developmental disorder 83 (1); Brunet-Wagner neurodevelopmental syndrome (1); Kariminejad neurodevelopmental syndrome (1); neurodevelopmental disorder with hypotonia, epilepsy, and absent speech (1); neurodevelopmental disorder with spasticity and poor growth (1); early onset progressive encephalopathy with brain atrophy and thin corpus callosum (1); hyperphosphatasia with impaired intellectual development syndrome (6); neurodevelopmental disorder with cerebellar atrophy and motor dysfunction (1); neurodevelopmental disorder with language delay and seizures (2); spastic tetraplegia, thin corpus callosum, and progressive microcephaly (1); neurodevelopmental disorder with spastic paraplegia and microcephaly (1); neurodevelopmental disorder with seizures, hypotonia, and variable spasticity (1); neurodevelopmental disorder with spasticity, thin corpus callosum, and decreased brain white matter (1); developmental delay with variable cardiac and renal congenital anomalies and dysmorphic facies (1); Al Kaissi syndrome (1); autosomal recessive neurodevelopmental disorder with or without hyperkinetic movements and seizures (1); cerebellar atrophy, developmental delay, and seizures (1); cerebellar atrophy with seizures and variable developmental delay (1); early-onset progressive encephalopathy with brain atrophy and spasticity (1); mitochondrial neurodevelopmental disorder with abnormal movements and lactic acidosis, with or without seizures (1); neurodevelopmental disorder with microcephaly, ataxia, and seizures (1); neurodevelopmental disorder with microcephaly, seizures, and cortical atrophy (1); Dursun-Ozgul neurodevelopmental syndrome (1); FICUS syndrome (1); Li-Takada-Miyake syndrome (1); neurodevelopmental disorder with dysmorphic facies, brain anomalies, and seizures (1); neurodevelopmental disorder with growth impairment, quadriparesis, and poor or absent speech (1); neurodevelopmental disorder with poor growth, seizures, and brain abnormalities (1); neurodevelopmental disorder with poor or absent speech, dysmorphic facies, and behavioral abnormalities (1); neurodevelopmental disorder with progressive spasticity and brain abnormalities (1); neurodevelopmental disorder with seizures, spastic tetraparesis, and vision impairment (1); neurodevelopmental disorder with thin corpus callosum, hypotonia, and absent language (1); neurodevelopmental disorder with white matter abnormalities and gait disturbance (1); neurodevelopmental disorder with microcephaly, cortical malformations, and spasticity (1); autosomal recessive intellectual developmental disorder 61 (1); autosomal recessive intellectual developmental disorder 72 (1); Rafiq syndrome (1); autosomal recessive intellectual developmental disorder 13 (1); neurodevelopmental disorder with brain abnormalities, poor growth, and dysmorphic facies (1); autosomal recessive intellectual developmental disorder 1 (1); autosomal recessive intellectual developmental disorder 2 (1); autosomal recessive intellectual developmental disorder 3 (1); autosomal recessive intellectual developmental disorder 12 (1); autosomal recessive intellectual developmental disorder 5 (1); autosomal recessive intellectual developmental disorder 6 (1); autosomal recessive intellectual developmental disorder 7 (1); autosomal recessive intellectual developmental disorder 14 (1); autosomal recessive intellectual developmental disorder 18 (1); autosomal recessive intellectual developmental disorder 27 (1); autosomal recessive intellectual developmental disorder 34 (1); autosomal recessive intellectual developmental disorder 37 (1); autosomal recessive intellectual developmental disorder 38 (1); autosomal recessive intellectual developmental disorder 39 (1)
